abnormality of the gastric mucosa
Homo sapiens, Harmonizome dataset HPO Gene-Disease Associations

An abnormality of the gastric mucous membrane. (Human Phenotype Ontology, HP_0004295)

Link: http://compbio.charite.de/hpoweb/showterm?id=HP:0004295
Set type: phenotype
Association: gene-phenotype associations by mapping disease genes to disease phenotypes
Measurement: association by data aggregation

Genes (32):
- ABCC2 (ATP binding cassette subfamily C member 2)
- AIRE (autoimmune regulator)
- BAZ1B (bromodomain adjacent to zinc finger domain 1B)
- BIRC3 (baculoviral IAP repeat containing 3)
- CDH1 (cadherin 1)
- CDKN1A (cyclin dependent kinase inhibitor 1A)
- CDKN1B (cyclin dependent kinase inhibitor 1B)
- CDKN2B (cyclin dependent kinase inhibitor 2B)
- CDKN2C (cyclin dependent kinase inhibitor 2C)
- CISD2 (CDGSH iron sulfur domain 2)
- CLIP2 (CAP-Gly domain containing linker protein 2)
- DSP (desmoplakin)
- ELN (elastin)
- FERMT1 (FERM domain containing kindlin 1)
- FOXP1 (forkhead box P1)
- GTF2I (general transcription factor IIi)
- GTF2IRD1 (GTF2I repeat domain containing 1)
- HPGD (15-hydroxyprostaglandin dehydrogenase)
- JUP (junction plakoglobin)
- KRAS (KRas proto-oncogene, GTPase)
- LBR (lamin B receptor)
- LIMK1 (LIM domain kinase 1)
- LRBA (LPS responsive beige-like anchor protein)
- MALT1 (MALT1 paracaspase)
- MEN1 (menin 1)
- NEXMIF (neurite extension and migration factor)
- RFC2 (replication factor C subunit 2)
- SLCO1B1 (solute carrier organic anion transporter family member 1B1)
- SLCO1B3 (solute carrier organic anion transporter family member 1B3)
- SLCO2A1 (solute carrier organic anion transporter family member 2A1)
- TBL2 (transducin beta like 2)
- WFS1 (wolframin ER transmembrane glycoprotein)
